TRIM63 (Homo sapiens): relations recorded in curated interaction databases

TRIM63 interacts with ACBD4 (BioGRID) [PMID 31391242]; ACD (IntAct/BioGRID) [PMID 31391242]; ACTA1 (IntAct/BioGRID) [PMID 18157088, 21764995]; ACTC1 (IntAct) [PMID 18157088]; ADAMTSL4 (IntAct/BioGRID) [PMID 31391242]; AEBP2 (IntAct/BioGRID) [PMID 31391242]; AGO2 (IntAct/BioGRID) [PMID 31391242]; AK1 (BioGRID) [PMID 15967462]; AKR7A2 (BioGRID) [PMID 15967462]; ALDOA (BioGRID) [PMID 15967462]; ALKBH3 (BioGRID) [PMID 31391242]; ANKRD1 (BioGRID) [PMID 18157088]; ANKRD39 (BioGRID) [PMID 31391242]; APLN (BioGRID) [PMID 31391242]; APOBEC4 (BioGRID) [PMID 31391242]; APP (BioGRID) [PMID 21832049]; ARL6IP4 (IntAct/BioGRID) [PMID 31391242]; ATP5F1B (IntAct/BioGRID) [PMID 18157088, 23695782]; ATP5F1D (BioGRID) [PMID 31391242]; ATXN3 (BioGRID) [PMID 22626734]; ATXN3L (BioGRID) [PMID 22626734]; ATXN7L1 (IntAct/BioGRID) [PMID 31391242]; BAP1 (BioGRID) [PMID 22626734]; BCAT1 (BioGRID) [PMID 31391242]; BCHE (IntAct/BioGRID) [PMID 31391242].
TRIM63 interacts with BRD4 (BioGRID) [PMID 31391242]; BRWD1 (IntAct/BioGRID) [PMID 31391242]; BTBD9 (BioGRID) [PMID 31391242]; C10orf88 (IntAct/BioGRID) [PMID 31391242]; C1orf35 (IntAct/BioGRID) [PMID 31391242]; C3orf36 (IntAct/BioGRID) [PMID 31391242]; C8orf74 (IntAct/BioGRID) [PMID 31391242]; CADPS (BioGRID) [PMID 31391242]; CAMK2A (IntAct/BioGRID) [PMID 31391242]; CAPN3 (IntAct/BioGRID) [PMID 31391242]; CARS1 (BioGRID) [PMID 31391242]; CBX2 (IntAct/BioGRID) [PMID 31391242]; CCAR1 (IntAct) [PMID 18157088]; CCDC120 (IntAct/BioGRID) [PMID 31391242]; CCDC28B (BioGRID) [PMID 31391242]; CDK3 (BioGRID) [PMID 31391242]; CDS2 (IntAct/BioGRID) [PMID 31391242]; CENPK (BioGRID) [PMID 31391242]; CHMP7 (BioGRID) [PMID 31391242]; CKB (BioGRID) [PMID 18157088]; CKM (BioGRID/HPRD) [PMID 15967462, 18157088, 18222470]; COA7 (IntAct/BioGRID) [PMID 31391242]; COX4I1 (BioGRID) [PMID 31391242]; CRCT1 (BioGRID) [PMID 31391242]; CTAG1A (IntAct/BioGRID) [PMID 31391242].
TRIM63 interacts with CTAG1B (IntAct/BioGRID) [PMID 31391242]; CTNNB1 (BioGRID) [PMID 31391242]; CYB5R2 (BioGRID) [PMID 31391242]; CYP46A1 (BioGRID) [PMID 31391242]; CYTOR (BioGRID) [PMID 31391242]; DAPL1 (IntAct/BioGRID) [PMID 31391242]; DCAF11 (BioGRID) [PMID 31391242]; DCAF6 (IntAct/BioGRID) [PMID 18157088]; DCAF8 (IntAct) [PMID 31391242]; DDB1 (IntAct) [PMID 31391242]; DECR2 (IntAct/BioGRID) [PMID 31391242]; DEF8 (BioGRID) [PMID 31391242]; DEK (BioGRID) [PMID 31391242]; DES (IntAct/BioGRID) [PMID 18157088]; DMD (BioGRID) [PMID 33106653]; DNTTIP1 (BioGRID) [PMID 31391242]; DOCK7 (IntAct/BioGRID) [PMID 31391242]; DYNLT2B (BioGRID) [PMID 31391242]; ECHS1 (IntAct) [PMID 18157088]; EED (BioGRID) [PMID 31391242]; EEF1G (IntAct/BioGRID) [PMID 18157088]; EHHADH (IntAct/BioGRID) [PMID 18157088, 32296183]; EIF3E (IntAct/BioGRID) [PMID 18157088]; ELAPOR1 (IntAct/BioGRID) [PMID 31391242]; EMX2 (IntAct) [PMID 31391242].
TRIM63 interacts with ENO3 (BioGRID/HPRD) [PMID 18468620]; EPS8L2 (IntAct/BioGRID) [PMID 31391242]; ERCC1 (IntAct) [PMID 31391242]; ESPL1 (BioGRID) [PMID 22626734]; EZH2 (IntAct/BioGRID) [PMID 31391242]; FAM185A (BioGRID) [PMID 31391242]; FANK1 (IntAct/BioGRID) [PMID 31391242]; FASTKD1 (IntAct/BioGRID) [PMID 31391242]; FER (IntAct) [PMID 31391242]; FERRY3 (IntAct/BioGRID) [PMID 31391242]; FGG (IntAct) [PMID 31391242]; FHL2 (IntAct/BioGRID) [PMID 18157088]; FKBP6 (BioGRID) [PMID 31391242]; FLNC (IntAct/BioGRID) [PMID 18157088]; FRMD6 (IntAct/BioGRID) [PMID 31391242]; FUCA1 (IntAct) [PMID 31391242]; FYN (IntAct/BioGRID) [PMID 31391242]; GABPB1 (BioGRID) [PMID 31391242]; GATA3 (BioGRID) [PMID 31391242]; GFM1 (IntAct/BioGRID) [PMID 18157088]; GLI4 (IntAct/BioGRID) [PMID 31391242]; GMEB1 (IntAct/BioGRID/HPRD) [PMID 11927605, 18157088]; GOLGA2P5 (IntAct/BioGRID) [PMID 31391242]; GPR37 (IntAct) [PMID 31391242]; GPRIN2 (BioGRID) [PMID 31391242].
TRIM63 interacts with GPS1 (BioGRID) [PMID 31391242]; GRB10 (IntAct/BioGRID) [PMID 31391242]; GYPE (IntAct) [PMID 31391242]; HIBADH (BioGRID) [PMID 15967462]; HID1 (IntAct/BioGRID) [PMID 31391242]; HIRA (BioGRID) [PMID 31391242]; HMGCS2 (IntAct) [PMID 31391242]; HMOX1 (IntAct) [PMID 31391242]; HNRNPLL (IntAct) [PMID 31391242]; HNRNPU (IntAct) [PMID 31391242]; HOXA1 (IntAct/BioGRID) [PMID 31391242]; HROB (IntAct/BioGRID) [PMID 31391242]; HSPA4 (BioGRID) [PMID 28052117]; HSPA8 (IntAct) [PMID 31391242]; HSPB1 (BioGRID) [PMID 31391242]; HSPD1 (BioGRID) [PMID 23695782]; ID1 (IntAct/BioGRID) [PMID 31391242]; IFI35 (BioGRID) [PMID 31391242]; IGF2 (BioGRID) [PMID 31391242]; IK (BioGRID) [PMID 31391242]; IL37 (BioGRID) [PMID 31391242]; IL7R (IntAct) [PMID 31391242]; ILF3 (BioGRID) [PMID 31391242]; INCA1 (IntAct/BioGRID) [PMID 31391242]; ING4 (IntAct/BioGRID) [PMID 31391242].
TRIM63 interacts with INKA1 (BioGRID) [PMID 31391242]; IQUB (IntAct/BioGRID) [PMID 31391242]; IRF2 (BioGRID) [PMID 31391242]; IRF3 (BioGRID) [PMID 31391242]; ITGB5 (IntAct/BioGRID) [PMID 31391242]; JADE3 (IntAct/BioGRID) [PMID 31391242]; JOSD1 (BioGRID) [PMID 22626734]; KBTBD4 (BioGRID) [PMID 31391242]; KCTD15 (BioGRID) [PMID 31391242]; KIAA0087 (IntAct/BioGRID) [PMID 31391242]; KIAA0408 (IntAct/BioGRID) [PMID 31391242]; KIAA0825 (BioGRID) [PMID 31391242]; KIF5A (BioGRID) [PMID 31391242]; KLHDC4 (BioGRID) [PMID 31391242]; KLHL36 (BioGRID) [PMID 31391242]; KMT2B (IntAct/BioGRID) [PMID 31391242]; KRT18 (IntAct) [PMID 31391242]; KYAT1 (BioGRID) [PMID 31391242]; LAMA2 (IntAct/BioGRID) [PMID 23414517]; LAMTOR5 (BioGRID) [PMID 31391242]; LAPTM4A (BioGRID) [PMID 31391242]; LIMS2 (IntAct/BioGRID) [PMID 31391242]; LINC00518 (BioGRID) [PMID 31391242]; LINC00663 (BioGRID) [PMID 31391242]; LINC00905 (BioGRID) [PMID 31391242].
TRIM63 interacts with LINC01588 (BioGRID) [PMID 31391242]; LMCD1 (IntAct/BioGRID) [PMID 18157088]; LMO2 (BioGRID) [PMID 31391242]; LRRC56 (IntAct/BioGRID) [PMID 31391242]; LYN (IntAct/BioGRID) [PMID 31391242]; LYNX1 (IntAct/BioGRID) [PMID 31391242]; MAGEC3 (IntAct/BioGRID) [PMID 31391242]; MALSU1 (BioGRID) [PMID 31391242]; MAP3K14 (IntAct/BioGRID) [PMID 31391242]; MBD4 (IntAct/BioGRID) [PMID 31391242]; MBIP (BioGRID) [PMID 31391242]; MCM7 (IntAct/BioGRID) [PMID 31391242]; MIDN (IntAct/BioGRID) [PMID 31391242]; MIIP (IntAct/BioGRID) [PMID 31391242]; MKI67 (BioGRID) [PMID 31391242]; MLH3 (IntAct/BioGRID) [PMID 31391242]; MPP1 (IntAct/BioGRID) [PMID 31391242]; MPZL1 (BioGRID) [PMID 31391242]; MRPL19 (IntAct/BioGRID) [PMID 18157088]; MRPL2 (IntAct) [PMID 18157088]; MRPL41 (IntAct/BioGRID) [PMID 18157088]; MSRB3 (BioGRID) [PMID 31391242]; MYBPC1 (BioGRID) [PMID 18157088]; MYBPC2 (IntAct/BioGRID) [PMID 23414517]; MYBPC3 (IntAct/BioGRID) [PMID 18157088, 19850579].
TRIM63 interacts with MYBPHL (IntAct/BioGRID) [PMID 31391242]; MYC (IntAct/BioGRID) [PMID 31391242]; MYCT1 (IntAct/BioGRID) [PMID 31391242]; MYH6 (BioGRID) [PMID 23695783]; MYL2 (BIND/BioGRID/HPRD) [PMID 15967462]; MYLK2 (IntAct) [PMID 31391242]; MYOT (BioGRID) [PMID 15967462, 18157088]; MYOZ1 (IntAct/BioGRID) [PMID 18157088, 20149877]; NDUFA1 (IntAct/BioGRID) [PMID 18157088]; NDUFA8 (BioGRID) [PMID 31391242]; NEB (IntAct/BioGRID) [PMID 15967462, 18157088]; NEBL (IntAct/BioGRID) [PMID 18157088]; NEDD8 (IntAct) [PMID 31391242]; NEFL (BioGRID) [PMID 31391242]; NGEF (BioGRID) [PMID 31391242]; NOMO1 (IntAct/BioGRID) [PMID 18157088]; NR1D2 (BioGRID) [PMID 31391242]; NRAP (BioGRID) [PMID 15967462]; NSD3 (IntAct/BioGRID) [PMID 31391242]; NSUN7 (BioGRID) [PMID 31391242]; NUFIP2 (IntAct/BioGRID) [PMID 31391242]; ODF2 (IntAct/BioGRID) [PMID 31391242]; OGFOD2 (BioGRID) [PMID 31391242]; OTUB1 (BioGRID) [PMID 22626734]; OTUB2 (BioGRID) [PMID 22626734].
TRIM63 interacts with P3H3 (IntAct/BioGRID) [PMID 31391242]; PACRGL (IntAct/BioGRID) [PMID 31391242]; PAFAH1B2 (IntAct/BioGRID) [PMID 31391242]; PCGF3 (BioGRID) [PMID 31391242]; PCGF6 (BioGRID) [PMID 31391242]; PDHB (BioGRID/HPRD) [PMID 15967462, 18468620]; PDK4 (BioGRID/HPRD) [PMID 18468620]; PELI3 (BioGRID) [PMID 31391242]; PELO (BioGRID) [PMID 31391242]; PHC2 (IntAct/BioGRID) [PMID 31391242]; PHF23 (BioGRID) [PMID 31391242]; PIAS1 (BioGRID) [PMID 18157088]; PIAS2 (BioGRID) [PMID 18157088]; PIAS3 (BioGRID) [PMID 18157088]; PIP4K2B (BioGRID) [PMID 31391242]; PKM (IntAct/BioGRID/HPRD) [PMID 15967462, 18468620, 31391242]; PLEKHG4 (BioGRID) [PMID 31391242]; PLXNA3 (IntAct/BioGRID) [PMID 31391242]; POLR2E (IntAct/BioGRID) [PMID 31391242]; PPA2 (BioGRID) [PMID 31391242]; PPARA (BioGRID) [PMID 31391242]; PPARG (BioGRID) [PMID 32457115]; PPIE (BioGRID) [PMID 31391242]; PRKAB2 (BioGRID) [PMID 31391242]; PRKACA (IntAct/BioGRID) [PMID 31391242].
TRIM63 interacts with PRR30 (BioGRID) [PMID 31391242]; PRRT1 (BioGRID) [PMID 31391242]; PSMC1 (IntAct) [PMID 31391242]; PSMC5 (IntAct) [PMID 31391242]; PSMD4 (BioGRID) [PMID 19240029, 22350919]; PYGM (BioGRID/HPRD) [PMID 18468620]; RAI2 (IntAct/BioGRID) [PMID 31391242]; RBM14 (IntAct/BioGRID) [PMID 31391242]; RELA (BioGRID) [PMID 31391242]; REX1BD (IntAct/BioGRID) [PMID 31391242]; RGR (BioGRID) [PMID 31391242]; RHEB (IntAct/BioGRID) [PMID 31391242]; RHPN1 (IntAct/BioGRID) [PMID 31391242]; RING1 (BioGRID) [PMID 31391242]; RNASEH1 (BioGRID) [PMID 31391242]; RNF10 (BioGRID) [PMID 31391242]; RPL10A (IntAct) [PMID 31391242]; RPL23 (IntAct) [PMID 31391242]; RPL24 (IntAct) [PMID 31391242]; RPL36 (IntAct) [PMID 31391242]; RPS16 (IntAct) [PMID 31391242]; RPS28 (IntAct) [PMID 31391242]; RPS4X (IntAct/BioGRID) [PMID 31391242]; RPS6 (IntAct) [PMID 31391242]; RRAS (BioGRID) [PMID 31391242].
TRIM63 interacts with RUSC1 (IntAct/BioGRID) [PMID 31391242]; RUSC1-AS1 (IntAct/BioGRID) [PMID 31391242]; SEC23B (BioGRID) [PMID 31391242]; SENP2 (BioGRID) [PMID 22626734]; SENP3 (BioGRID) [PMID 22626734]; SET (BioGRID) [PMID 31391242]; SGCB (IntAct/BioGRID) [PMID 23414517]; SHFL (IntAct/BioGRID) [PMID 31391242]; SLC6A13 (BioGRID) [PMID 31391242]; SLFN12 (IntAct/BioGRID) [PMID 31391242]; SLURP2 (BioGRID) [PMID 31391242]; SNAPIN (IntAct/BioGRID) [PMID 23414517]; SNW1 (IntAct/BioGRID) [PMID 31391242]; SPATS1 (IntAct/BioGRID) [PMID 31391242]; SPRYD7 (BioGRID) [PMID 31391242]; SPSB1 (IntAct/BioGRID) [PMID 31391242]; SPSB2 (IntAct/BioGRID) [PMID 31391242]; SQSTM1 (IntAct/BioGRID) [PMID 15802564, 18157088, 31391242]; SRF (BioGRID) [PMID 15802564]; STAM (BioGRID) [PMID 22626734]; SUMO2 (BioGRID/HPRD) [PMID 11283016]; SYMPK (BioGRID) [PMID 31391242]; SYNCRIP (IntAct/BioGRID) [PMID 31391242]; TCAP (IntAct/BioGRID) [PMID 15967462, 18157088, 31391242]; TCEAL4 (BioGRID) [PMID 31391242].
TRIM63 interacts with TCP10L (BioGRID) [PMID 31391242]; TEX19 (IntAct/BioGRID) [PMID 31391242]; THAP3 (BioGRID) [PMID 31391242]; THRA (BioGRID) [PMID 26862156]; TIGD5 (BioGRID) [PMID 31391242]; TIMM17B (IntAct/BioGRID) [PMID 31391242]; TMBIM1 (IntAct/BioGRID) [PMID 31391242]; TMEM35A (BioGRID) [PMID 31391242]; TNIP3 (IntAct/BioGRID) [PMID 31391242]; TNNC1 (BioGRID) [PMID 15601779]; TNNI1 (BioGRID) [PMID 18157088, 19240029]; TNNI2 (IntAct/BioGRID) [PMID 15967462, 18157088]; TNNI3 (IntAct/BioGRID) [PMID 17426036, 18157088]; TNNT1 (IntAct/BioGRID) [PMID 15967462, 18157088]; TNNT3 (BioGRID) [PMID 15967462]; TOR1AIP2 (BioGRID) [PMID 31391242]; TPD52L3 (BioGRID) [PMID 31391242]; TRAF3IP2 (BioGRID) [PMID 31391242]; TRIB3 (BioGRID) [PMID 31391242]; TRIM23 (BioGRID) [PMID 31391242]; TRIM35 (BioGRID) [PMID 31391242]; TRIM41 (IntAct/BioGRID) [PMID 31391242]; TRIM54 (IntAct/BioGRID/HPRD) [PMID 11243782, 23414517]; TRIM55 (IntAct/BioGRID/HPRD) [PMID 11243782, 18157088, 23414517]; TRIM69 (IntAct/BioGRID) [PMID 31391242].
TRIM63 interacts with TRMT10B (IntAct/BioGRID) [PMID 31391242]; TSC2 (IntAct/BioGRID) [PMID 31391242]; TSC22D4 (IntAct/BioGRID) [PMID 31391242]; TTN (IntAct/BioGRID/HPRD) [PMID 11243782, 11927605, 15967462, 17215480, 18157088, 23414517 and 3 more]; TUBA8 (BioGRID) [PMID 18157088, 32296183]; TUBGCP4 (IntAct/BioGRID) [PMID 31391242]; TXNRD3 (IntAct) [PMID 31391242]; UBA3 (BioGRID) [PMID 31391242]; UBE2D1 (BioGRID) [PMID 17426036, 19240029, 21396940]; UBE2D2 (BioGRID) [PMID 21764995, 23695783]; UBE2D3 (BioGRID) [PMID 22626734, 23695782, 23695783, 25241935, 31628103]; UBE2E3 (BioGRID) [PMID 23695783, 31391242]; UBE2G1 (BioGRID) [PMID 33106653]; UBE2I (BioGRID/HPRD) [PMID 11927605]; UBE2J1 (BioGRID) [PMID 19690564]; UBE2K (BioGRID) [PMID 17426036]; UBE2N (BioGRID) [PMID 17426036, 23695783]; UBE2U (BioGRID) [PMID 19690564]; UBE2V2 (BioGRID) [PMID 23695783]; UCHL1 (BioGRID) [PMID 22626734]; UCHL3 (BioGRID) [PMID 22626734, 31391242]; UCHL5 (BioGRID) [PMID 22626734]; UNKL (IntAct/BioGRID) [PMID 31391242]; UQCRC1 (IntAct/BioGRID) [PMID 15967462, 18157088]; USP13 (IntAct/BioGRID/HPRD) [PMID 11927605, 31391242].
TRIM63 interacts with USP15 (BioGRID) [PMID 22626734]; USP2 (BioGRID) [PMID 22626734]; USP21 (BioGRID) [PMID 22626734]; USP28 (BioGRID) [PMID 22626734]; USP33 (BioGRID) [PMID 22626734]; USP35 (IntAct) [PMID 31391242]; USP4 (BioGRID) [PMID 22626734]; USP5 (BioGRID) [PMID 22626734]; USP7 (BioGRID) [PMID 22626734]; USP8 (BioGRID) [PMID 22626734]; UXT (IntAct/BioGRID) [PMID 18157088]; VAC14 (BioGRID) [PMID 31391242]; VPS37A (BioGRID) [PMID 31391242]; WT1 (BioGRID) [PMID 31391242]; XAGE1A (BioGRID) [PMID 31391242]; XAGE1B (BioGRID) [PMID 31391242]; YJU2B (BioGRID) [PMID 31391242]; YOD1 (BioGRID) [PMID 22626734]; YPEL3 (BioGRID) [PMID 31391242]; YWHAG (IntAct) [PMID 31391242]; ZBTB17 (IntAct/BioGRID) [PMID 31391242]; ZC2HC1C (IntAct/BioGRID) [PMID 31391242]; ZC3H12A (IntAct/BioGRID) [PMID 31391242]; ZC3HC1 (BioGRID) [PMID 31391242]; ZFYVE19 (BioGRID) [PMID 31391242].
TRIM63 interacts with ZNF124 (BioGRID) [PMID 31391242]; ZNF20 (IntAct/BioGRID) [PMID 31391242]; ZNF302 (BioGRID) [PMID 31391242]; ZNF333 (BioGRID) [PMID 31391242]; ZNF345 (BioGRID) [PMID 31391242]; ZNF431 (IntAct/BioGRID) [PMID 31391242]; ZNF436 (BioGRID) [PMID 31391242]; ZNF460 (IntAct/BioGRID) [PMID 31391242]; ZNF566 (IntAct/BioGRID) [PMID 31391242]; ZNF57 (BioGRID) [PMID 31391242]; ZNF581 (IntAct/BioGRID) [PMID 31391242]; ZNF597 (IntAct/BioGRID) [PMID 31391242]; ZNF649 (IntAct/BioGRID) [PMID 31391242]; ZNF653 (BioGRID) [PMID 31391242]; ZNF667-AS1 (BioGRID) [PMID 31391242]; ZNF767P (BioGRID) [PMID 31391242]; ZNF775 (IntAct/BioGRID) [PMID 31391242]; ZNF83 (BioGRID) [PMID 31391242]; ZSCAN16 (IntAct/BioGRID) [PMID 31391242].